Organism: Danio rerio
Source: Gene Ontology annotations
Aspect: biological process
Evidence codes: IBA biological aspect of ancestor; IEA electronic annotation; IEP expression pattern

Genes annotated directly (1):
- taar13c (trace amine associated receptor 13c): acts upstream of or within, IEP PMID:24218586

Genes annotated directly: involved in, IBA (85):
- or90d3 (odorant receptor, family 90, subfamily D, member 3)
- or80a6 (odorant receptor, family 80, subfamily A, member 6)
- or61c1 (odorant receptor, family 61, subfamily C, member 1)
- or30bt1 (odorant receptor family 30, subfamily BT, member 1)
- or42b1 (odorant receptor, family 42, subfamily B, member 1)
- or71aq2 (odorant receptor, family 71, subfamily AQ, member 2)
- or80a2 (odorant receptor, family 80, subfamily A, member 2)
- or80a8 (odorant receptor, family 80, subfamily A, member 8)
- or42e2 (odorant receptor, family 42, subfamily E, member 2)
- or71at1 (odorant receptor, family 71, subfamily AT, member 1)
- or70a11 (odorant receptor, family 70, subfamily A, member 11)
- or80a9 (odorant receptor, family 80, subfamily A, member 9)
- or92a4 (odorant receptor, family 92, subfamily A, member 4)
- or64a1 (odorant receptor, family 64, subfamily A, member 1)
- or80a3 (odorant receptor, family 80, subfamily A, member 3)
- or90j1 (odorant receptor, family 90, subfamily J, member 1)
- or42a2 (odorant receptor, family 42, subfamily A, member 2)
- or71ar1 (odorant receptor, family 71, subfamily AR, member 1)
- or70a3 (odorant receptor, family 70, subfamily A, member 3)
- or71aq1 (odorant receptor, family 71, subfamily AQ, member 1)
- or62c6 (odorant receptor, family 62, subfamily C, member 6)
- zgc:194312 (zgc:194312)
- or64d1 (odorant receptor, family 64, subfamily D, member 1)
- or62c1 (odorant receptor, family 62, subfamily C, member 1)
- or62a3 (odorant receptor, family 62, subfamily A, member 3)
- or64b1 (odorant receptor, family 64, subfamily B, member 1)
- or91a1 (odorant receptor, family 91, subfamily A, member 1)
- si:dkey-92k1.9 (si:dkey-92k1.9)
- or64g2 (odorant receptor, family 64, subfamily G, member 2)
- or62b2 (odorant receptor, family 62, subfamily B, member 2)
- or64b3 (odorant receptor, family 64, subfamily B, member 3)
- or70a7 (olfactory receptor, family 70, subfamily A, member 7)
- or80a4 (odorant receptor, family 80, subfamily A, member 4)
- or61b1 (odorant receptor, family 61, subfamily B, member 1)
- or63b1 (odorant receptor, family 63, subfamily B, member 1)
- or109-6 (odorant receptor, family 42, subfamily A, member 3)
- or80a5 (odorant receptor, family 80, subfamily A, member 5)
- or62a1 (odorant receptor, family 62, subfamily A, member 1)
- or92a7 (odorant receptor, family 92, subfamily A, member 7)
- or62a2 (odorant receptor, family 62, subfamily A, member 2)
- or80a13 (odorant receptor, family 80, subfamily A, member 13)
- or62b4 (odorant receptor, family 62, subfamily B, member 4)
- or64e1 (odorant receptor, family 64, subfamily E, member 1)
- or61c3 (odorant receptor, family 61, subfamily C, member 3)
- or80a1 (odorant receptor, family 80, subfamily A, member 1)
- or70a4 (odorant receptor, family 70, subfamily A, member 4)
- or42a1 (odorant receptor, family 42, subfamily A, member 1)
- or62c2 (odorant receptor, family 62, subfamily C, member 2)
- or42a5 (odorant receptor, family 42, subfamily A, member 5)
- or80a7 (odorant receptor, family 80, subfamily A, member 7)
- or70a16 (odorant receptor, family 70, subfamily A, member 16)
- or71as2 (odorant receptor, family 71, subfamily AS, member 2)
- or70a13 (odorant receptor, family 70, subfamily A, member 13)
- or30bt5 (odorant receptor, family 30, subfamily BT, member 5)
- or62b5 (odorant receptor, family 62, subfamily B, member 5)
- or92a2 (odorant receptor, family 92, subfamily A, member 2)
- or91a3 (odorant receptor, family 91, subfamily A, member 3)
- or70b1 (olfactory receptor, family 70, subfamily B, member 1)
- or21.49 (odorant receptor 21.49)
- or41a3 (odorant receptor, family 41, subfamily A, member 3)
- or62b3 (odorant receptor, family 62, subfamily B, member 3)
- or95a1 (odorant receptor, family 95, subfamily A, member 1)
- or64b4 (odorant receptor, family 64, subfamily B, member 4)
- or61a1 (odorant receptor, family 61, subfamily A, member 1)
- or90a1 (odorant receptor, family 90, subfamily A, member 1)
- or70a14 (olfactory receptor, family 70, subfamily A, member 14)
- or30bt3 (odorant receptor family 30, subfamily BT, member 3)
- or90d2 (olfactory receptor, family 90, subfamily D, member 2)
- or71as1 (odorant receptor, family 71, subfamily AS, member 1)
- or6at1 (odorant receptor, family 6, subfamily AT, member 1)
- or30bu1 (odorant receptor, family 30, subfamily BU, member 1)
- or42a4 (odorant receptor, family 42, subfamily A, member 4)
- or64f1 (odorant receptor, family 64, subfamily F, member 1)
- or90b2 (odorant receptor, family 90, subfamily B, member 2)
- or42e3 (odorant receptor, family 42, subfamily E, member 3)
- or42d2 (odorant receptor, family 42, subfamily D, member 2)
- or80a11 (odorant receptor, family 80, subfamily A, member 11)
- or70a5 (olfactory receptor, family 70, subfamily A, member 5)
- or60a1 (odorant receptor, family 60, subfamily A, member 1)
- or42b2 (odorant receptor, family 42, subfamily B, member 2)
- or61c2 (odorant receptor, family 61, subfamily C, member 2)
- or41a1 (odorant receptor, family 41, subfamily A, member 1)
- or70a15 (odorant receptor, family 70, subfamily A, member 15)
- or42a6 (odorant receptor, family 42, subfamily A, member 6)
- or62c4 (odorant receptor, family 62, subfamily C, member 4)

Genes annotated directly: involved in, IEA (27):
or30bw1 or30bx1 or30by1 or30by2 or40a1 or41a2 or42a7 or42a8 or42a9 or42c1 or42d1 or42d3 or55a1 or55a2 or55a3 or55a4 or55c1 or55d1 or62b1 or62c5 or63b2 or63h1 or64c1 or64g1 or70a8
or80a10 vmn2r1

GO term: detection of chemical stimulus involved in sensory perception of smell
The series of events involved in the perception of smell in which an olfactory chemical stimulus is received and converted into a molecular signal.
Identifier: GO:0050911
Synonyms: perception of smell, detection of chemical stimulus; perception of smell, sensory detection of chemical stimulus; perception of smell, sensory transduction of chemical stimulus; sensory detection of chemical stimulus during perception of smell; sensory detection of scent; sensory detection of smell
Parent terms: is a detection of chemical stimulus involved in sensory perception; part of sensory perception of smell
